# AMPA glutamate receptor clustering

Organism: Canis lupus familiaris
Source: Gene Ontology annotations
Aspect: biological process
Evidence codes: IEA electronic annotation

The glutamate receptor clustering process in which alpha-amino-3-hydroxy-5-methyl-4-isoxazole propionate (AMPA) receptors are localized to distinct domains in the cell membrane.

Genes annotated directly (3):
- DLG4 (discs large MAGUK scaffold protein 4): involved in, IEA
- NLGN1 (neuroligin 1): involved in, IEA
- SHANK3 (SH3 and multiple ankyrin repeat domains 3): involved in, IEA

Identifier: GO:0097113
Synonyms: alpha-amino-3-hydroxy-5-methyl-4-isoxazole propionate selective glutamate receptor clustering; AMPA receptor clustering
Parent terms: is a glutamate receptor clustering; part of postsynaptic membrane organization
